# Cognition Disorders (part 1 of 3)

Organism: Homo sapiens
Source: Harmonizome dataset CTD Gene-Disease Associations
Set type: disease
Association: gene-disease associations by manual literature curation
Measurement: association by literature curation

Genes (8287):
FMR1, AFF4, IGF2, RAB40AL, COMT, DRD2, DRD3, APP, APOE, MET, EPO, TSC1, EIF2S1, PTGS2, SMAD4, CRH, BCHE, OXTR, ZNF41, SLC6A4, SLC4A10, VIP, SLC1A1, CAT, TNF,
CASP3, BDNF, BAX, IL6, FOS, BCL2, MAPK3, MAPK1, SOD1, CYP3A4, JUN, TP53, NOS2, SOD2, IL1B, RELA, ABCB1, NFKB1, HMOX1, IFNG, AKT1, ACHE, CCL2, EGR1, MAPK8,
HSPA5, GSK3B, CASP9, VEGFA, CCND1, DDIT3, BCL2L1, FAS, CDKN1A, IL2, GFAP, CREB1, CYP1A2, NFKBIA, CASP7, IGF1, IL10, TGFB1, CYCS, NFE2L2, GSR, MMP9, GSTP1, PRL, TH,
SLC22A2, PPARG, HSPA8, MMP2, DUSP1, CYP1A1, NR4A1, ALB, CASP8, JUNB, GSTM1, FN1, NQO1, MYC, GAD1, SNCA, PARP1, NR3C1, CXCL8, ICAM1, MAPK9, COL1A1, CTNNB1, TAC1, CYP2D6,
BAD, ABCG2, EGFR, NGF, CEBPB, CYP2E1, GABRA1, ADIPOQ, GCLC, SERPINE1, VCAM1, ABCC2, STAT3, CDKN1B, GRIN2A, MKI67, ABCC1, GPX1, AGT, LHB, NUPR1, NOS3, GJA1, HSPA1A, LPL,
PPARA, GABRG2, TFRC, KCNH2, ATF3, GRIN2B, ALDH1A1, CKB, ABCC3, GADD45A, SLC1A2, GRIN1, VIM, TNFSF10, FGF2, GAP43, GCLM, FSHB, DRD1, MAOA, HIF1A, CCL3, CXCL1, TAGLN, LEP,
FASN, GLUL, INS, ATF2, NPY, GSTA4, HSPA1B, MAPK14, CRYAB, SGK1, PON1, XBP1, SPP1, MAPT, NTRK2, PCNA, CXCL10, MAP2K1, HTR1A, EGR2, CNR1, HSP90AA1, F3, TIMP1, FASLG,
CCNB1, CCL5, POMC, GSTM3, ATF4, SREBF1, PENK, SLC2A1, ALAD, RB1, XIAP, CCN2, PPARGC1A, GAPDH, HSPD1, H2AX, CCNA2, ABCA1, CXCL2, PRKCA, IL4, CP, TNC, SLC18A2, HMGCS1,
SP1, FOSL2, RGS2, ID2, NEFH, CHAT, BID, CEBPA, TNFRSF11B, BAK1, BBC3, THBS1, CAMK2A, S100B, SULT1A1, CYP2B6, PDK4, GSTA2, AR, CYP2C9, BIRC3, CYP2C19, SQSTM1, MPO, CYP1B1,
TXNRD1, MAP2, HSPB1, SLC7A11, CDK2, ARC, ASNS, SLC6A3, PRKCD, CYP3A5, TRIB3, IL12B, GNAI2, CRP, IL1A, MBP, SYP, GPT, NOS1, MMP1, PPP1R15A, CASP12, PRKCB, EDN1, CD44,
PLAT, APOA1, CTSD, ALDOA, TLR4, FOSL1, HMGCR, TKT, IFIT1, SLC1A3, STAT1, SPARC, CLU, NRP1, BCL2L11, CES2, ATP5F1B, CDK5, GRIA2, NGFR, GOT1, MGMT, FYN, CALR, ACTB,
CDKN3, SLC2A3, CD40, CAV1, CASP4, CD14, GPX3, BACE1, MAOB, FOSB, NR4A2, TGFB2, ESR1, UCP2, NFIX, G6PD, MMP3, CYBA, FOXO1, HOMER1, SLC3A2, AIFM1, NR1I2, POR, HTR2C,
CDC42, ERN1, GAD2, SRC, FABP1, CTSS, ARG2, ITPR1, CCND2, CCNE1, CYP19A1, CTSB, PTGS1, CCNB2, UGT1A6, BNIP3, MDM2, MT1A, ANXA3, UNG, CHRNA4, CASP6, PRKCE, SLC1A5, MT2A,
HSF1, BIRC5, HMGCS2, TIMP2, FABP4, SIRT1, EPHX1, HSP90B1, APAF1, GPX2, CDH1, GSTA1, DKK1, LDLR, GDNF, KLF4, NCF1, CYBB, CSF2, MMP13, PCK1, DUSP6, IGFBP5, TTR, PER2,
MCL1, S100A9, NCAM1, NUCLEOLIN, ACTA2, MARCKS, MAP2K2, IL12A, E2F1, CITED2, LSS, UGT1A1, UBE2C, KRAS, IGFBP1, HGF, F2, CASP2, KRT8, GPX4, CD36, GRIA1, SCARB1, TOP2A, INHBA,
COL3A1, IGFBP3, VLDLR, TNFAIP3, DEPP1, CDK4, DDIT4, CXCL5, OPRM1, PKM, RAD51, S100A8, AKT2, ABCB11, BMP4, COL1A2, GSTM2, CXCL12, RAC1, ALDH2, GSTT1, AVP, ADORA2A, GATA3, SELENOP,
APOB, KLF6, GADD45B, CDC6, HSPA4, PLAU, EEF1A1, EGF, GH1, NFE2L1, NCF2, VDAC1, CFLAR, ODC1, BTG2, CHEK1, MCM2, IRS1, UCHL1, PDYN, LITAF, PGR, ANXA1, CPT1A, CDK1,
SLC40A1, EIF2AK3, SDC4, C3, RAF1, TF, ANKRD1, GABRB2, ATP2A2, CDKN1C, IGF1R, LDHA, ST3GAL1, EDNRB, IL1RN, DNAJB1, PRKCZ, ACE, MTOR, CDC25C, GRIK5, XDH, EIF4EBP1, ITGB1, TRH,
HTR2A, CTSL, EGR3, WNT5A, PTK2, NEFL, ATF6, ERBB3, CBS, ABCG1, GPNMB, PDE4B, CASP1, SLC2A2, PTK2B, MTHFD2, MALAT1, ATP5F1A, PER1, CALM1, STAR, PHGDH, SERPINH1, JUND, PPARD,
IFRD1, DNMT1, PIK3R1, ITGAM, SRXN1, MSMO1, ATM, PPP2CA, PDGFRB, MAP2K6, RGS4, ACOX1, GSS, AFP, RRM1, NEDD9, NEFM, CFL1, TGFBR2, CAMK4, HNRNPA2B1, PNPLA2, GPAM, EIF2A, INSIG1,
RUNX2, OLFML3, NPPA, RELB, IDI1, COL6A3, GCH1, NRG1, RPS6KB1, TNFRSF1A, HRAS, ALAS1, FLT1, CYP7A1, CYP17A1, MAP1B, GRB10, GNAS, TNFRSF10B, FAM107A, AREG, E2F3, KLF9, GHR, CDC25B,
FOXO3, S100A6, CYP2C8, CXCR4, ALCAM, JAK2, ANXA5, CHUK, IGFBP4, SLC22A7, ALDOC, ENO1, HDAC1, TSHB, SCD, CDKN2A, ITGB5, WIPI1, BECN1, LCN2, TXN, HTR3A, THBD, LDHB, TNFRSF1B,
PPP3CA, CLDN4, CYP11A1, CALB2, IL18, RRM2, ANGPTL4, OCLN, LBP, TXNIP, AHR, GRIN2C, GRIK2, CEBPD, HSPA9, CTSK, FKBP4, PDK1, HSD17B4, ZFP36L1, TACC3, CDH2, CHRM1, ZFP36, TNFSF11,
OGG1, NFKB2, PGK1, EFHD1, GRIA3, PSEN1, EFNA1, CA2, STMN1, USP18, GABRB3, TPI1, GSTA3, F2R, MMP14, FBXO32, GAL, SLC11A2, EIF5A, ARHGDIA, ZBTB16, ASS1, RHOA, SLC22A5, RAD23A,
NFATC4, IKBKG, ID3, ATP1A1, TPM1, YWHAE, CA12, TGFA, TUBA1A, ACACA, ABCC4, SQLE, DNMT3B, ADORA1, BTG1, GSN, GADD45G, CCL7, HSPA2, PTEN, IL5, GDF15, LUM, GCNT2, EZR,
RORA, TFDP1, POU5F1, MEF2C, POLA1, IRS2, NAT1, CHRM2, CCND3, PMAIP1, NES, TGFBR1, INHBE, SLC6A9, MGST1, INHA, ECH1, SFPQ, HSD11B1, SLC2A4, ADAM17, GEM, AURKA, DIO2, BAG3,
CX3CL1, BRCA1, EIF5, CALCA, PLA2G4A, HSPE1, MAP3K5, NR3C2, BMAL1, GLRX, VDR, FUBP1, FABP3, NDRG1, SOCS3, UBC, SOX4, MYH7, BGLAP, SLC17A6, DLG4, CDK5R1, GABRA4, RELN, ACTC1,
NR2F2, MAP2K3, TFPI, SLC1A4, FADD, EPOR, PVALB, RAMP1, SHB, ANXA2, STIP1, KIF20A, DHCR24, DDC, THY1, APEX1, ADM, SULF1, ROCK2, SLC19A1, AKR1B1, CENPE, RTN4, TYMS, NFKBIB,
S100A4, PTGIS, TUBA4A, MAT2A, DGAT1, MDH1, KEAP1, CDC34, PRDX2, CD80, LOX, IDH2, IER3, HMGB2, BHLHE40, CCR2, BIN1, ST13, CCN1, KDR, SLC20A1, G0S2, CIRBP, PLIN2, NR2F1,
PITPNC1, GDPD3, COL6A2, DSC2, LRG1, MEF2A, PCSK9, SERPINA3, PROCR, LMCD1, RGS16, SLC6A2, COL2A1, HBEGF, DNAJB9, MKNK2, FZD7, DLG1, UQCRC1, ERBB4, SPSB1, KCNJ6, ROCK1, MT1E, TRAF1,
ITGA5, FGA, NAMPT, P4HB, IDH1, PDGFB, HPGD, ASPM, GATA6, FGF1, GUSB, PLP1, CLTB, ME1, ACADM, PTCH1, PIK3R3, DBN1, PFDN5, SLC7A5, BRCA2, HTR1B, INSR, MYCN, CBR1,
NR1I3, TIMP3, GPER1, TSC22D1, RET, HSD11B2, SMAD3, CDC20, MAP2K4, ACO2, KCTD12, IKBKB, VWF, CHAC1, RARA, AQP1, TK1, SLC16A1, NFAT5, ARNT, AQP3, FKBP5, HSPB8, PTGDS, ELK1,
SERPINB2, PHB1, CMPK2, CD151, PDIA4, CCNG2, TSPO, COL6A1, GLUD1, MYBL2, GSTK1, HDAC2, GABRA2, NME1, PDLIM7, CYP27A1, ACLY, THRSP, CHRNB2, FTH1, CCNG1, PKP2, L1CAM, EMP1, OPRK1,
IGFBP2, CD83, PRDX1, MAP3K1, CENPF, PECAM1, CDCA8, LIFR, MX2, IVNS1ABP, ID1, IFNB1, KLF5, EFNB1, ATF5, ASPH, TAT, PDIA6, PRNP, PDGFA, G6PC1, MIF, NPTX2, DRAM1, PAPOLA,
CREM, GRIK3, NBL1, NME4, PPP3R1, EDNRA, CREBBP, TMPO, ABCC5, TNFAIP2, MDK, ERCC1, IL2RA, TSC22D3, FHL2, FGF21, HDAC3, TUBA8, BTG3, TRAF2, USP2, PPP1R1B, PDGFRA, S100A14, NR1D1,
WNT4, FOXP1, RASSF1, C1QB, TNS1, NR1H3, COL4A1, EEF2K, CHEK2, TFAP2A, TMT1A, TGFBR3, FCGR2A, LPP, SIGMAR1, SDC1, CKM, GUCY1B1, GNB1, HSPH1, NCOA2, GSTO1, SLC30A1, DNMT3A, MCM7,
THRA, SLC22A1, ALPL, CALB1, CLK1, ARHGEF2, NUF2, ARL4C, COLEC12, KLF13, PGF, CSF1, EEF2, NRIP1, NREP, GLS, SOX18, MYD88, DFFA, GRM5, KPNA2, KIF23, ABLIM3, ENDOD1, DPP4,
TFAP4, FMO1, IFI30, ETFB, CDA, IFNGR2, SMOX, CFD, FGFR1, HSD3B1, EPHX2, TFF1, KRT18, FLNB, HIGD1A, ASAH1, DNAJA1, SLC39A8, ADD3, CTPS1, GNAO1, PAX8, REN, ERBB2, DVL1,
PGD, CBR3, MRAS, ANKRD12, ATP1A3, TERT, DGAT2, CXCL3, LEPR, NPPB, COL12A1, HNRNPH1, MTSS1, FDFT1, UGCG, BIRC2, MBD1, S1PR1, PRKCI, RRBP1, SERPINA7, PROX1, IL1R1, DHFR, SMAD7,
PFKFB3, NTS, SLCO2A1, ENC1, PLK2, HMOX2, GRIK4, PAX6, PARK7, CLK4, CTPS2, HERPUD1, PLCB1, FADS2, TJP1, NR0B2, NOCT, IRF9, LYN, LRP1, S100A11, XRCC1, PLA2G2A, SPHK1, STC2,
HNF4A, HES1, AKR7A3, MT1X, CD9, ENO3, NCOA4, SERPINI1, THNSL2, PF4, PHLDA3, CAPZB, RRAD, CIDEB, PSMB2, TPD52L1, ZFP36L2, RAB31, DNPEP, GFOD2, PLCG1, DBP, BIK, DYNLL1, CDH11,
CALD1, GRM1, ADCYAP1, IFITM1, GRINA, LMO7, CDC25A, NR4A3, PLPP3, GAS6, ZMIZ1, NEK4, SEMA3B, LEF1, RGS5, DRD4, PLSCR1, MELK, PA2G4, IL33R, NOX4, LAD1, PBX3, SART1, PFN2,
ADCY7, UBE2L6, ATP5PD, ETS2, PDE5A, ACSL4, CKS2, ARG1, MAFF, LGALS1, RBM3, P4HA1, AQP4, MAFB, DUSP4, FDPS, RAPGEF4, SELE, SFRP1, CAMK2D, ACSL5, ZEB1, SLC2A5, EBPL, STRIP2,
CFTR, MAP1LC3B, HSP90AB1, PMP22, PMEPA1, EIF4G2, RPSA, GABBR1, AHCY, SRM, PDCD4, LTF, MT-CO1, MT3, ALOX5AP, SRSF1, ADORA2B, HNRNPK, PRKCG, STAT4, PKIB, PITX2, RHOBTB3, PLCD4, NTN4,
JAK1, FST, RPS6KA3, ATP1B1, PTGES, CCNE2, KNG1, SYNE1, GSK3A, MAP4K4, CSNK1D, FBN1, FGF7, ACAT2, ACP5, PIM1, SCN1A, PPP1R2, CCN4, TUFM, NRN1, PLTP, ANGPT1, FMO5, ART4,
SSR2, METRN, CUX2, GYPC, SEMA3A, ATF7IP, CD74, CTH, SLC12A2, CDKN2B, NFKBIE, NPY1R, CACNA1G, TGM2, TLR2, SLC22A6, MAPKAPK2, TMSB10, POSTN, PSMC5, C1QA, CYP7B1, UCK2, BMI1, STOM,
GPC1, SLC39A10, DLAT, BCL10, CHRM3, SCD5, EREG, IL23A, MYL9, TFPI2, SLC6A6, SLC6A8, MVP, SLC25A4, KCNA1, TRIM25, APLP1, TGFB3, GCK, TRIM24, STARD4, SIRT2, CTSC, GLDC, SLC13A3,
PCDH7, UCP3, CD47, CS, DIABLO, CFB, BCL6, SERPINE2, CXCL14, RASA2, B4GALNT1, RGS13, GPAT3, SGCB, SPON1, RAD23B, TAOK1, RERG, VDAC2, STAT2, TMEM158, SDHB, FXYD3, ATP6V1B2, NGEF,
RAN, FADS1, ENPP2, TXN2, AMPD3, MAFG, MUC1, ESR2, SOX9, ELOVL6, HMBS, ENTPD5, CD8A, DIO3, WSB1, FOXQ1, BLM, FZD5, RPS6, ATP7A, RPL6, PLOD2, GPD2, FGF9, RNASE4,
RPL9, MME, PPP2R5C, BBS4, CCK, SYT12, STX1A, CCL20, PDK2, PSMD1, NCAPG2, GNPTAB, AXIN2, GFRA1, PIGA, TMEM38B, GOT2, PFKP, ABCG8, LIG1, MAP3K8, KLHL24, TUBB6, GHRL, MCM10,
NFIB, TPM3, UBE2D2, TFDP2, LMAN1, MGP, TMEM184B, AS3MT, IHH, SLC27A1, PNRC1, GABBR2, CSRP3, ADIPOR2, PPIA, MAT1A, FABP7, VASP, PPAN, SLC32A1, SALL1, SAMHD1, GIPC1, HRH1, COX6A2,
CX3CR1, RRAS, LIMA1, FHL1, PPP1R3C, PRDX6, ECT2, ATP2B1, CD24, YWHAB, PPIF, FUS, IER5, IFIT2, GREB1, SMC2, UBE2E2, UGT2B17, BLVRB, ACAT1, LPIN1, FOXN3, DARS1, TNRC6A, RASGRF1,
PBX2, STAU2, SLC35D1, MLLT3, CTSH, PPL, DAPK3, PDCD5, ARRB1, PLCE1, TRIB2, DPYSL3, DAXX, ARHGEF7, PPP1CB, CYC1, SESN2, NFIL3, GGT1, SDHA, VCL, NOTCH1, PKLR, GRN, NUSAP1,
KLF10, GRIN3B, RAB11FIP2, CRHR1, ACKR3, PLK4, ELF3, NTRK1, ARHGAP45, ANGPTL6, SENP6, SERTAD4, SLC2A6, PLOD3, MRPS6, NABP1, OLFM1, IDO1, IL17RB, VAT1, PPP1CA, CCAR1, MALT1, CYP46A1, EML2,
MBD2, OPRD1, BUB1, MMP12, MT1G, PSMA1, NPR3, TOB1, RBBP4, TMPRSS2, ADRB1, SCNN1A, PSAT1, PTP4A1, CDKN2C, MSH2, CCNA1, MGST3, NT5E, RACGAP1, ACTA1, PROM1, CAMKK2, TCF7L2, CCPG1,
PPBP, ARF1, ADRB2, DNAJB4, ADCY9, MYBBP1A, IRX3, TRADD, TUBB, SPAG5, FBLN1, SLC16A3, IRAK1, IL7, SPTBN1, CSTB, HDAC7, RBM4, ARID4A, ENO2, PDIA3, UNC5B, RASA1, MAPK13, ETFA,
FSCN1, DICER1, COL8A1, PSMC6, COL7A1, GLI1, PRC1, RBP4, EPHA2, SFRP2, PAWR, CLIC4, WARS1, COL5A2, AKAP9, TNFRSF19, BUB1B, TOMM40, WNT11, ARHGAP5, LY6D, SLC38A2, MAD2L1, COL18A1, BMP7,
MVD, LTA, SOD3, DSP, TNFRSF25, GABRB1, AGO2, UBE2I, HTR7, ITPR3, HNF1A, ACSL1, HPCA, HSF2, RORB, SULT2A1, PBK, FGG, LPAR1, CAMK2B, RSAD2, NCAPG, BAIAP2L1, ITPKA, PARP14,
PLPP2, CARD10, PTPRN, IFRD2, WWOX, CACNA2D1, IFI27, GPT2, CORO1A, MASP1, HTRA2, PLK1, CSDC2, EFNA2, ACADL, CSNK2A1, INSIG2, EPCAM, CPT2, CPEB1, CALM2, GRIK1, HNRNPH3, SLC25A22, CD3E,
SPHK2, IL6R, TIMELESS, LYSMD2, NEDD4, DUSP2, EFNB3, ADAM19, ENTPD1, CDC14B, DTNA, TJP3, SLC20A2, GNAI3, STAT6, IL33, WEE1, LIPC, EHHADH, DDB2, AGR2, SHMT2, UBB, SGMS1, SLIT2,
BCAR3, LIPG, ATP5MC1, S100A10, TFAM, MFGE8, KRT17, DBH, NOL3, SELP, STEAP1, ABCA5, SARS1, GLRB, DLGAP4, MAP1A, CBX1, MAMDC2, GNA11, SYTL2, CELSR1, SLC25A23, CXCL6, SRSF7, C1QTNF4,
CDK6, LIF, LAMB1, C4B, H19, ARL6IP5, BCL3, MXD1, RFC3, NEDD4L, HK2, MMP7, ADAMTS1, HBB, APOA4, SLK, ARHGAP29, GABRD, GNB2, POLE, GALM, TRAF5, AKAP1, MYOF, NR5A2,
HSPA1L, APOD, ALDH1A3, TPM4, BOK, HYOU1, MRC1, EIF4G1, BSG, PDLIM1, RYR1, UGDH, CAPN2, EPRS1, MPP7, PJA2, ANXA11, IL13, BCAT1, SREBF2, GUCY1A1, CYP8B1, CD68, GSTM5, HNRNPR,
COX6C, SLC47A1, S100A16, ANGPTL2, SLFN5, TBXT, YIF1A, IRF3, MAG, RBMS1, DCXR, PRKACB, CHRM4, LAMC1, FAH, BGN, CSF1R, SC5D, DUSP5, DHCR7, SLC10A1, SPDL1, PLLP, GLG1, TCF21,
FZD8, CDR2, GFOD1, MADD, NDUFS2, PRKAG2, SIVA1, LY6E, UBE2L3, DHX9, TANK, PPRC1, LBH, CHGA, IMPA1, BHMT, TGFBI, LMNA, MCM6, CES1, ACO1, FAM234B, IL1R2, CDCA5, BCL2L2,
RRM2B, SAA3P, EIF2AK2, ISLR, DYNC2LI1, EGLN3, ANPEP, MDFIC, PTPRH, TTK, ALOX5, ANTXR2, NAV2, SLC7A8, SPTLC2, PYGB, MID1IP1, ARRDC2, MARCKSL1, SQOR, RPS10, NSF, TNFRSF11A, ART3, KLK6,
PPP5C, NOVA1, EFNA3, CLDN1, SAT1, TIFA, A2M, ITGAV, MYH6, VCAN, JUP, KIF15, RYR2, PRMT1, ESPL1, E2F2, GINS2, FMO2, TRPV1, PHLDA1, HADH, RXRA, PSMB7, SLC25A37, NFYB,
RPL5, PTBP1, ENPP3, NTRK3, PPM1B, PPM1A, ETFDH, AURKB, RHOB, F7, YWHAZ, GSTM4, CCL4, FKBP11, GLO1, IGFBP7, TBC1D10A, SLC17A7, PRTN3, GRIA4, IGSF1, HCRT, MR1, MACROH2A1, RPL37,
FA2H, HMGB1, OXT, PRLR, CDADC1, UPF1, RASEF, HOXB9, UGGT2, SPEN, TMEM106C, PTX3, HELLS, TBX3, SLC22A3, TNFRSF21, CNTF, LGALS3BP, ATP5F1D, FLNC, CRELD2, UBE2B, OXCT1, GFRA2, RHOQ,
SRSF3, PTPRO, PNPLA3, SEPHS2, ALDH3A1, DCN, SLC5A5, TAP1, SLC31A1, RND3, CD40LG, SLC22A8, RGS17, OGFRL1, PIP4K2A, REV1, PDE10A, CSDE1, AP1G1, ITGB3, PRSS8, SLC16A6, PSMC4, MCM5, OAT,
XRCC6, PPAT, RGCC, FRZB, LRRFIP1, SULT1C2, ERCC6L, DPYSL4, STX3, HPCAL1, KLF15, SEMA3C, SPARCL1, NFATC3, ALDH9A1, LCAT, HPRT1, TP53I11, CLIC6, ATPAF1, PCSK1N, ATG3, ABCB4, BMP2, EEF1G,
DCLK1, NINJ1, PAICS, TFF3, ATRX, KLF2, ZFAND2A, DHRS3, ISG15, SYT9, NEUROG1, PSTPIP2, MGLL, PLCD1, MAPK4, SYNPO, ZFPM1, PRP4K, MAPK11, TCF7, CTTN, ST8SIA4, RPL31, CACYBP, NDUFV2,
TNS3, PERP, FBLN2, CARTPT, FNBP1, DTX4, VASN, MYO5A, SFN, SNAI1, ADA, GATA4, PRIM1, TBXA2R, SMAD1, SHH, KYNU, FBXO5, PRKN, MYH10, ABCG5, CYP2A6, AKR1C3, SESN1, FCGR2B,
MSH6, SERPINB9, GTF2H4, SERPINA6, RASGRP1, IFI44, FUT8, MAP2K5, SMURF1, NF1, FIGNL1, MTHFD1, GDF10, DDX17, GPR88, UGT2B7, NCOA3, PEBP1, KRT5, BAG1, PSRC1, CYP27B1, NRAS, FOXA2, HHEX,
MAL, MTR, FLRT2, RGS9, PDP2, PKIA, PCYT1A, REEP5, GALNT3, PALS2, BMP5, BACH2, TENT5C, MYB, PROC, FANCI, SLC7A7, NET1, STEAP4, RAB14, ZEB2, KDELR3, PPP2CB, DUSP8, PSMB9,
IL4R, OSMR, EFNB2, UBE2T, SAA1, NDC80, NKAIN1, RNF44, CCR5, GRK6, KCNK5, MATN2, NPAS2, TUBB4B, IFI44L, EHD1, NFE2L3, GSTA5, EPAS1, ZNRF1, DYNC1LI2, NTNG1, KDM5A, NR2C2, MED10,
RO60, AIF1L, ZDHHC14, TMEM47, NIN, PSAP, LCK, SERPINF1, TALDO1, TUBB2A, AVPR1A, ANXA4, PRKAR2B, GLIPR1, PDHB, MAP3K7, SRSF5, POU2F1, THBS2, STK39, NFIC, FGB, SMAD2, COL5A1, SLC39A14,
DIO1, DUSP10, INHBB, TEK, LPCAT1, RPA3, FGD4, RTKN, DCT, HPN, GRK5, CSNK2A2, PBX1, H2BC21, PSMC3, TM4SF1, SLC25A1, APLP2, GM2A, HAO2, UHRF1, RAD50, ORM1, NHERF1, CGA,
SLC22A4, SLC25A20, APOA2, TRHR, SSB, DVL3, NODAL, RHEBL1, ARIH2, POPDC3, QKI, ELMO1, SLC6A1, PTPRU, AGAP2, FXYD7, GLRA3, ZBTB22, NTF3, SELENBP1, UCP1, CXADR, MMP8, TOP2B, ETV5,
DNAJA2, CCNL1, CLMN, F11, TCF12, MAP2K7, CHD2, CAP2, TRA2A, COX8A, DLGAP5, MGST2, GMNN, TNNI3, AHNAK, IFNGR1, HSD17B2, ADRB3, TRIM2, NT5DC2, CHI3L1, FZD2, PSMB10, CCT5, MDH2,
MAP3K6, BMPR2, SRGN, SLPI, LTB, FTL, INSM1, IGSF9, APBB1, JPH1, PURB, SH3YL1, DDX3Y, PTHLH, ACAA2, CPT1B, SERPINB1, CRABP1, KISS1, NMT2, RGS10, XPO1, ANK2, ADRM1, RPL32,
NDUFA5, PSD3, NAB1, CD93, ZBTB10, CXCL16, STXBP1, PCP4L1, XRCC5, ACACB, HK1, CEBPG, DDAH1, XPA, ATP7B, SKP2, PLG, PSMA5, PRDX5, RAC2, ATP1B3, KPNB1, H2AC6, CHORDC1, PPM1D,
PDPK1, PHF20, EFCAB7, PLXND1, LOXL4, DPF1, AKR1C2, PLAUR, ABAT, MMP10, PGAM1, PLAC8, POLD4, RUNX1T1, HMGN2, NEXN, TARS1, MBNL1, CRYM, S1PR3, ST3GAL6, DAP3, WNT10A, UBA2, MRPL18,
BUB3, DCAF8, POU3F1, AKTIP, PGM2, COPB2, MAGED1, NUAK1, TM6SF1, RNF144B, BET1L, ASPHD1, VBP1, ISYNA1, TP53INP1, CEP55, TES, PPP1R10, PTPRD, PTN, ZBTB20, SOCS2, SLCO2B1, DAB2, TRIB1,
CYB5R3, UBQLN1, NEK6, CSTF3, FLOT1, MYL1, FNDC3B, ITGB3BP, KITLG, XAF1, MPEG1, NDRG4, ARPC2, ARAF, VHL, MYLK, CCT2, CRYZ, EIF4A1, PTH, REL, IFIT3, CYP3A7, DECR1, UNKL,
CHCHD2, TUT4, SHOX2, KCNJ10, OGFOD1, SENP7, KHSRP, CCDC117, ST8SIA3, POMGNT1, TNFRSF12A, PTTG1, GCNT1, PPA2, GFM1, CLPX, ITPK1, GSTO2, ANXA8, GTPBP4, TNK2, TLE3, ZIC1, PI4K2B, PCBP1,
RBP1, FGFR3, JAG1, PTPN6, SELENOW, ITGB2, OLR1, ITGA1, SOS1, AADAT, SLC51B, MYL2, GMFB, ATXN3, H1-10, NDRG2, DNAJC3, AIF1, CHKA, RACK1, HSD17B10, CD38, PRKAA1, GNAQ, SORT1,
ANGPT2, TIA1, ADSS1, H2AZ2, REEP3, SBK1, USPL1, WAS, CPLX1, MCC, PHB2, MBNL3, DNAJC5, PTPRA, PPM1G, SLC48A1, CD2AP, CCDC106, NOVA2, COMMD8, PLA2G12A, RASL11B, SSR3, GNA12, DDX21,
DUSP14, SPINK1, ALDH4A1, TOPBP1, CANX, AKAP12, SLC9A1, CYP51A1, MTCH1, RREB1, ACTR1A, MAPK15, FAM171B, LARP4B, TUBB4A, RBM19, PIGC, ANKHD1, CCNT1, PDS5B, KIFC1, SLC7A2, ATP1A2, PDE4DIP, PLD1,
ETS1, IRF7, SH3KBP1, CD52, PLAA, DACT1, CSE1L, TRIM16, RRS1, ADCY2, SLC38A3, RFC1, NDC1, LIMK2, DIDO1, LGALS4, PLSCR4, RGL1, GABRA6, CCRL2, COBL, MYCBP, PPP2R5E, PTPRS, MLPH,
WIPF1, MTUS1, APOC1, CD59, CSNK1A1, NCOR2, IDH3A, PODXL, KRT19, FABP5, PROS1, STAT5A, SLC29A1, CYP4A11, E2F8, ADRA1B, LAMP2, SHCBP1, DLD, AKR1D1, CYFIP2, P2RX4, PRKD3, SYN1, CSF2RB,
DDX5, CDH5, ITSN2, MANSC1, SETMAR, PAQR8, DDX27, TCIM, SAP30L, QARS, SOX3, PLEKHG3, HINT3, SIN3A, THRB, ITGA6, AGER, PIR, FOXM1, PRDX3, AOX1, ANAPC1, KLC1, FNDC4, DLG5,
PIK3R2, GPRC5C, GPRC5B, ITIH5, SGK3, MATK, IFNAR2, GPR155, TREM2, MEG3, KCNAB1, SYVN1, MARS1, FH, TSPAN4, DYNLT2B, NR6A1, CHID1, LAPTM4A, NPAS3, GALC, PPP4R2, KCNIP3, CPNE7, RANBP6,
GPR83, FKBP1A, FAT1, GATM, HEXB, GBP2, RARB, ADAM9, RECK, RORC, SET, LTBP1, IQGAP2, ARID1A, EIF4B, GBP1, SST, CD86, IGF2R, MSR1, SDF2L1, SNAI2, GATA2, SLC38A1, TMTC2,
CNBP, CLN8, WNT5B, TENM3, TUSC3, WNT3A, DHX58, MUTYH, SAP18, TOX3, SATB1, PANK1, USP3, POU4F2, MOG, CDK20, RND2, KCTD1, GET1, MRPL20, SUSD3, FMN2, TMEM63A, HOMER3, SYBU,
NXPH3, TRIM36, SEC61G, SEMA3E, MRPL33, HFE, EMP2, AQP9, CLIC1, PRF1, SKAP2, FZD1, PAPPA, TCF4, RHEB, COTL1, DDR1, NCOR1, TRAP1, HDC, PRKCH, RANBP1, CST3, HPX, LGALS3,
FABP2, APCS, SERPING1, CYP24A1, TUBB3, TUBA1B, GNE, HNRNPU, GARS1, EIF3A, RHOU, HSD3B2, MSX1, SOAT1, RPS2, AHSA1, INPP5A, ETF1, JDP2, ROBO2, SUCLA2, EIF2B4, CYP26B1, PVR, CDT1,
CPE, PRSS23, PPARGC1B, TMEM168, RFX7, MRPS23, UROS, ASPSCR1, USP21, MYT1L, DNAJC8, TMEM115, DES, KIF2C, ABCC6, NCOA1, SYT5, NGLY1, PPP1R13B, MOK, TTC14, PMM2, MRM3, PTPA, MLF2,
WTAP, GAK, NARF, PRR16, SH3BP4, EBP, ATR, GNAI1, LMNB1, GNA13, RPA2, AGRN, ABHD4, GPRC5A, CAMK2N1, CBL, MDM4, SOX11, DDIT4L, RDX, TNNC1, UGT1A7, QPCT, VAV2, PTPN21,
KIF3A, LRPAP1, ARHGAP26, CALML4, MST1, GALNT10, SMTN, CRYAA, RNF4, ESPN, VAMP1, UQCRFS1, RNF13, SRPRA, CLOCK, FOXC1, CLDN11, BNIP3L, PCK2, PTPN11, GAMT, ADH1A, MECP2, HTRA1, FCER1G,
PCSK6, YWHAH, CCN3, POLG, ACADS, DBF4, PER3, CCL8, ALOX12, NDUFS1, PEDS1, ZNF552, MOSPD3, PTGER4, BEX4, CD27, TMEFF1, CLEC4E, OTUB2, ZC3H13, ASH1L, GNB4, PXK, CLCN7, CHDH,
CDC73, PKN2, NT5C2, OSBPL8, SEPTIN8, AP1B1, MTMR7, CGNL1, SOCS6, SYT11, CNNM3, PRRC2A, FKBP8, SYNCRIP, PAH, HIPK2, PNP, RND1, NAP1L1, TRIP13, FMO3, PTPN13, AMIGO2, RGS19, CPM,
UROD, KLHL21, FXYD1, LGR5, GPI, KCNB1, FILIP1L, AGL, ASIC2, CD70, CYFIP1, TESK2, TMEM125, ENPP4, MORF4L1, PCBP3, METTL5, MRPS31, TBC1D24, EIF4E, RGS1, CHPT1, MBNL2, MT-CO2, HBP1,
ALAS2, KIF1B, ADRA2A, CHRNA7, HAMP, GJB2, LNPEP, RSRC2, DDX6, TRPM4, CD81, CDC27, PRDM2, ZFAND5, SFXN2, ABCF2, MATR3, MPST, NDUFS4, DEFB1, SLC9A3, OPTN, NID1, SERINC3, DKC1,
CAV2, CSAD, KAT2B, HRK, IFNA1, SUCLG1, ECE1, MAPK10, AK4, ERP29, PPP1R12A, OSGIN1, SLC7A6, MYL12A, KAZN, RHOJ, HOXB6, MAS1, CAP1, PAEP, SLCO4C1, UBE2S, NDUFA6, AP3D1, RIPOR2,
CHRND, RPL26, SERPINC1, EP300, BCL2A1, AKR1A1, PSMB5, SORD, SOCS1, RASD1, RBL1, DCK, YWHAQ, FSTL1, MRE11, CACNA1C, LSP1, TAGLN2, TAP2, CPN1, MAP7, MAP3K12, PGM2L1, CENPN, SPAG9,
PRPS1, MYO1E, KCNJ3, HES5, PCLAF, CPNE8, CXXC5, PCCA, SELENOM, CAMSAP1, TAC4, MRPL40, WDR75, HOXB4, U2SURP, SIX3, PRRT1, XRN1, TMPRSS4, MTFP1, KCNMA1, PHLDA2, POLE2, DUSP28, COBLL1,
DENND2B, MPHOSPH6, ADCY8, IRAG2, HDAC9, CHFR, PEG10, GOLT1B, USO1, FUT4, CELSR3, OTX2, NEB, PHKG2, ATE1, GRHL1, HACD1, CLSTN1, MUSTN1, MTF2, TNNC2, EIF4H, TGIF2, WFDC2, MT1F,
SHMT1, RAMP2, DPYSL2, NME2, GDA, PALLD, PLN, CYB5A, INO80, PCLO, NR1D2, ADCY6, NUCKS1, SLC25A30, NCOA7, FANCC, LYZ, MRPL12, MYOD1, DEK, KRT13, UBD, PRDM1, TSHZ1, DYNC1H1,
TNNI2, PRICKLE1, MCF2L, SMPDL3A, KLF12, PRKCQ, CDC42BPA, SPC25, MAPK7, PEA15, YPEL5, DAPK1, HP, GJB1, MCM3, CALM3, ANP32A, LCP1, CAST, RHOC, VTN, PAK1, ITGB4, CDCA3, UPP1,
ECI1, GNRH1, MCM4, NACC2, MPC2, TSPAN13, PCBP4, RAB5B, RPS26, GALNT15, AXIN1, MASTL, VAMP4, ASB13, NOD1, CUL5, HCFC1, SND1, EAF2, RAB27B, SLC4A7, ANTXR1, CPD, ABHD5, RAB8B,
ACAN, KIF18A, SEMA5A, MACF1, DDR2, ATXN1, KRT23, MAPRE1, PLEC, GOLGA4, MYBL1, SMOC2, HINT1, COX7B, CUL3, PNPLA8, ATG7, HERC6, ZDHHC21, CHURC1, DCAF6, MORC4, PSTPIP1, EMC3, UBE2Q1,
STX5, PFDN4, SLC30A9, CCDC91, RPF2, NPC2, PHYH, DST, ADORA3, BAMBI, ATP6V1A, C9, CISH, VNN1, CDO1, DUT, HADHA, MB, TXNL1, NPHS1, MYLIP, ANXA6, SLC25A25, MAFK, TDO2,
VCP, ATP8B1, SIK1, TUBB2B, SORBS2, AP1S1, HNRNPAB, KNTC1, COX6A1, CBX3, CUX1, HHIP, COCH, PGM3, TARDBP, PFN1, TIPIN, TAF1D, MOGAT1, NUDT4, TEF, YARS1, HTR6, CLTC, PAK2

Link: http://ctdbase.org/detail.go?type=disease&acc=MESH:D003072
